Nonclassical monocyte, Spleen
Mus musculus, CellMarker 2.0

Papers: Dysregulated Immunometabolism Is Associated with the Generation of Myeloid-Derived Suppressor Cells in Staphylococcusaureus Chronic Infection. Journal of innate immunity 2021 (PMID 34763332)
Tissue: Spleen
Condition: normal

Marker genes (3):
- Cx3cr1 (C-X3-C motif chemokine receptor 1): experiment (PMID 34763332)
- Csf1r (colony stimulating factor 1 receptor): experiment (PMID 34763332)
- Fabp4 (fatty acid binding protein 4, adipocyte): experiment (PMID 34763332)
